Cell type: Stem cell, Amniotic membrane
Species: Homo sapiens
Database: CellMarker 2.0
Cell Ontology: CL:0000034
Papers: Cultivation of corneal epithelial cell sheets on canine amniotic membrane. Veterinary ophthalmology 2012 (PMID 23067315) | Conjunctival epithelial cells cultivated ex vivo from patients with total limbal stem cell deficiency. European journal of ophthalmology 2014 (PMID 25384970) | Comparison of the canine corneal epithelial cell sheets cultivated from limbal stem cells on canine amniotic membrane, atelocollagen gel, and temperature-responsive culture dish. Veterinary ophthalmology 2014 (PMID 25495909) | Synthetic vs natural scaffolds for human limbal stem cells. Croatian medical journal 2015 (PMID 26088849)
Tissue: Amniotic membrane
Condition: normal

Marker genes (3):
- CKAP4 (cytoskeleton associated protein 4): experiment (PMID 23067315, 25384970, 25495909, 26088849)
- ABCG2 (ATP binding cassette subfamily G member 2 (JR blood group)): experiment (PMID 23067315, 25384970, 25495909)
- Vimentin: experiment (PMID 23067315)
